# metanephric epithelium development

Organism: Mus musculus
Source: Gene Ontology annotations
Aspect: biological process
Evidence codes: IEA electronic annotation; IEP expression pattern; IMP mutant phenotype

The process whose specific outcome is the progression of an epithelium in the metanephros over time, from its formation to the mature structure. An epithelium is a tissue that covers the internal or external surfaces of an anatomical structure.

Genes annotated directly (4):
- Pax2 (paired box 2): involved in, IEP PMID:7856737
- Osr1 (odd-skipped related transcription factor 1): involved in, IMP PMID:18835385
- Pax8 (paired box 8): involved in, IEA
- Wnt7b (WNT family member 7B): acts upstream of or within, IMP (results in development of collecting duct) PMID:19060336

Further genes annotated to more specific terms (22):
- Acat1 (acetyl-Coenzyme A acetyltransferase 1)
- Aqp1 (aquaporin 1)
- Calb1 (calbindin 1)
- Cxcr2 (C-X-C motif chemokine receptor 2)
- Gdf6 (growth differentiation factor 6)
- Hes1 (hes family bHLH transcription factor 1)
- Hes5 (hes family bHLH transcription factor 5)
- Lamb2 (laminin, beta 2)
- Lgr4 (leucine-rich repeat-containing G protein-coupled receptor 4)
- Mtss1 (MTSS I-BAR domain containing 1)
- Nphs2 (nephrosis 2, podocin)
- Pdgfb (platelet derived growth factor subunit B)
- Pkd1 (polycystin 1, transient receptor potential channel interacting)
- Pkd2 (polycystin 2, transient receptor potential cation channel)
- Pou3f3 (POU domain, class 3, transcription factor 3)
- Slc22a1 (solute carrier family 22 (organic cation transporter), member 1)
- Slc22a6 (solute carrier family 22 (organic anion transporter), member 6)
- Sox8 (SRY (sex determining region Y)-box 8)
- Sox9 (SRY (sex determining region Y)-box 9)
- Umod (uromodulin)
- Wnt4 (WNT family member 4)
- Wnt9b (WNT family member 9B)

Identifier: GO:0072207
Parent terms: is a kidney epithelium development; part of metanephros development
Child terms with annotated genes: metanephric tubule development (23); metanephric nephron epithelium development (21)
